Organism: Rattus norvegicus
Source: TransmiR v3, literature

Activated microRNAs (2):
- rno-mir-127: PMID 19946636
- rno-mir-433: PMID 19946636

Transcription factor: Esrrg (estrogen-related receptor gamma)
